# potassium channel regulator activity

Organism: Danio rerio
Source: Gene Ontology annotations
Aspect: molecular function
Evidence codes: IBA biological aspect of ancestor; IDA direct assay; IEA electronic annotation

Binds to and modulates the activity of a potassium channel.

Genes annotated directly (1):
- kcng4b (potassium voltage-gated channel modifier subfamily G member 4b): enables, IDA PMID:27729411; IBA

Genes annotated directly: enables, IBA (20):
dpp6a, dpp6b, kcnab2b, kcnb1, kcnb2a, kcnb2b, kcne4, kcnf1b, kcnip1b, kcnip2, kcnip3a, kcnip4b, kcnmb3, kcnv1, kcnv2a, s100p, sgk1, sgk2b, si:ch211-195b13.1, si:rp71-39b20.4

Genes annotated directly: enables, IBA; IEA (4):
si:dkey-43k4.5 kcng3 kcng2 kcng4a

Further genes annotated to more specific terms (2):
- wnk4a (WNK lysine deficient protein kinase 4a)
- wnk3 (WNK lysine deficient protein kinase 3)

Identifier: GO:0015459
Synonyms: potassium channel gating activity
Parent terms: is a ion channel regulator activity
Child terms with annotated genes: potassium channel inhibitor activity (2)
